# synapse organization

Organism: Bos taurus
Source: Gene Ontology annotations
Aspect: biological process
Evidence codes: IBA biological aspect of ancestor; IEA electronic annotation; ISS sequence or structural similarity

A process that is carried out at the cellular level which results in the assembly, arrangement of constituent parts, or disassembly of a synapse, the junction between a neuron and a target (neuron, muscle, or secretory cell).

Genes annotated directly (2):
- CBLN1 (cerebellin 1 precursor): involved in, ISS; IEA
- RAB39B (RAB39B, member RAS oncogene family): involved in, ISS

Genes annotated directly: involved in, IEA (12):
AGRN CHRD CTNND2 GPHN L1CAM LRP4 NLGN3 PTPRS SEMA3E SLC1A1 SPTB TUBA1A

Genes annotated directly: involved in, IBA (10):
PTK7, SNCG, PPFIA3, SNCA, SNCB, SYN1, CNTN4, CNTN6, DRP2, SHANK1

Further genes annotated to more specific terms (145):
- ACTB (actin beta)
- ACTBL2 (actin beta like 2)
- ACTG1 (actin gamma 1)
- ACTL8 (actin like 8)
- ADAM10 (ADAM metallopeptidase domain 10)
- ADGRF1 (adhesion G protein-coupled receptor F1)
- ADGRL2 (adhesion G protein-coupled receptor L2)
- ADGRL3 (adhesion G protein-coupled receptor L3)
- ARF1 (ADP ribosylation factor 1)
- ARHGAP44 (Rho GTPase activating protein 44)
- BSN (bassoon presynaptic cytomatrix protein)
- C1QB (complement C1q B chain)
- C1QL1 (complement C1q like 1)
- C1QL2 (complement C1q like 2)
- C1QL3 (complement C1q like 3)
- C1QL4 (complement C1q like 4)
- C3 (complement C3)
- CASP3 (caspase 3)
- CBLN3 (cerebellin 3 precursor)
- CDC42 (cell division cycle 42)
- CDH1 (cadherin 1)
- CDH10 (cadherin 10)
- CDH2 (cadherin 2)
- CDH6 (cadherin 6)
- CHRNB1 (cholinergic receptor nicotinic beta 1 subunit)
- CLSTN2 (calsyntenin 2)
- CLSTN3 (calsyntenin 3)
- CNKSR2 (connector enhancer of kinase suppressor of Ras 2)
- CNTN2 (contactin 2)
- CNTN5 (contactin 5)
- CNTNAP1 (contactin associated protein 1)
- CRK (CRK proto-oncogene, adaptor protein)
- CRKL (CRK like proto-oncogene, adaptor protein)
- CSMD2 (CUB and Sushi multiple domains 2)
- CX3CR1 (C-X3-C motif chemokine receptor 1)
- DAG1 (dystroglycan 1)
- DBNL (drebrin like)
- DIXDC1 (DIX domain containing 1)
- DLG2 (discs large MAGUK scaffold protein 2)
- DLG4 (discs large MAGUK scaffold protein 4)
- DLG5 (discs large MAGUK scaffold protein 5)
- DLGAP3 (DLG associated protein 3)
- DLGAP4 (DLG associated protein 4)
- DNAJA3 (DnaJ heat shock protein family (Hsp40) member A3)
- DOCK10 (dedicator of cytokinesis 10)
- DSC1 (desmocollin 1)
- DVL1 (dishevelled segment polarity protein 1)
- EFHC2 (EF-hand domain containing 2)
- EFNA5 (ephrin A5)
- ELFN1 (extracellular leucine rich repeat and fibronectin type III domain containing 1)
- ELFN2 (extracellular leucine rich repeat and fibronectin type III domain containing 2)
- EPHA4 (EPH receptor A4)
- EPHB1 (EPH receptor B1)
- ERC2 (ELKS/RAB6-interacting/CAST family member 2)
- F2R (coagulation factor II thrombin receptor)
- FBXO45 (F-box protein 45)
- FILIP1 (filamin A interacting protein 1)
- FLRT3 (fibronectin leucine rich transmembrane protein 3)
- FNTA (farnesyltransferase, CAAX box, subunit alpha)
- GABRA1 (gamma-aminobutyric acid type A receptor subunit alpha1)
- GABRA2 (gamma-aminobutyric acid type A receptor subunit alpha2)
- GABRA3 (gamma-aminobutyric acid type A receptor subunit alpha3)
- GABRA4 (gamma-aminobutyric acid type A receptor subunit alpha4)
- GABRA5 (gamma-aminobutyric acid type A receptor subunit alpha5)
- GABRA6 (gamma-aminobutyric acid type A receptor subunit alpha6)
- GABRB2 (gamma-aminobutyric acid type A receptor subunit beta2)
- GABRG1 (gamma-aminobutyric acid type A receptor subunit gamma1)
- GABRG2 (gamma-aminobutyric acid type A receptor subunit gamma2)
- GPC4 (glypican 4)
- GPM6A (glycoprotein M6A)
- GRID2 (glutamate ionotropic receptor delta type subunit 2)
- GRN (granulin precursor)
- HAPLN4 (hyaluronan and proteoglycan link protein 4)
- IGSF21 (immunoglobin superfamily member 21)
- IL1RAP (interleukin 1 receptor accessory protein)
- INA (internexin neuronal intermediate filament protein alpha)
- INSYN1 (inhibitory synaptic factor 1)
- KIRREL3 (kirre like nephrin family adhesion molecule 3)
- LAMA5 (laminin subunit alpha 5)
- LGI2 (leucine rich repeat LGI family member 2)
- LGMN (legumain)
- LHFPL4 (LHFPL tetraspan subfamily member 4)
- LOC100300059 (neuroligin 4 X-linked)
- LRFN4 (leucine rich repeat and fibronectin type III domain containing 4)
- LRFN5 (leucine rich repeat and fibronectin type III domain containing 5)
- LRRC4B (leucine rich repeat containing 4B)
- LRRC4C (leucine rich repeat containing 4C)
- LRRK2 (leucine rich repeat kinase 2)
- MPP2 (MAGUK p55 scaffold protein 2)
- MUSK (muscle associated receptor tyrosine kinase)
- MYO9A (myosin IXA)
- NEDD4 (NEDD4 E3 ubiquitin protein ligase)
- NEFL (neurofilament light chain)
- NLGN1 (neuroligin 1)
- NLGN2 (neuroligin 2)
- NPAS4 (neuronal PAS domain protein 4)
- NRXN1 (neurexin 1)
- NTNG1 (netrin G1)
- NTNG2 (netrin G2)
- PALM (paralemmin)
- PCDH17 (protocadherin 17)
- PCLO (piccolo presynaptic cytomatrix protein)
- PDZRN3 (PDZ domain containing ring finger 3)
- PFN2 (profilin 2)
- PICK1 (protein interacting with PRKCA 1)
- PLXNA1 (plexin A1)
- PLXNA3 (plexin A3)
- PLXNA4 (plexin A4)
- PLXNB1 (plexin B1)
- PLXNB2 (plexin B2)
- PLXNB3 (plexin B3)
- PLXND1 (plexin D1)
- PRICKLE1 (prickle planar cell polarity protein 1)
- PTPRD (protein tyrosine phosphatase receptor type D)
- PTPRF (protein tyrosine phosphatase receptor type F)
- RAB3A (RAB3A, member RAS oncogene family)
- RAF1 (Raf-1 proto-oncogene, serine/threonine kinase)
- RAP1B (RAP1B, member of RAS oncogene family)
- RAPSN (receptor associated protein of the synapse)
- RELN (reelin)
- RIMS1 (regulating synaptic membrane exocytosis 1)
- ROBO2 (roundabout guidance receptor 2)
- SDK1 (sidekick cell adhesion molecule 1)
- SDK2 (sidekick cell adhesion molecule 2)
- SEZ6 (seizure related 6 homolog)
- SEZ6L (seizure related 6 homolog like)
- SEZ6L2 (seizure related 6 homolog like 2)
- SLITRK1 (SLIT and NTRK like family member 1)
- SLITRK3 (SLIT and NTRK like family member 3)
- SLITRK5 (SLIT and NTRK like family member 5)
- SRCIN1 (SRC kinase signaling inhibitor 1)
- SRGAP2 (SLIT-ROBO Rho GTPase activating protein 2)
- SYNGAP1 (synaptic Ras GTPase activating protein 1)
- TENM1 (teneurin transmembrane protein 1)
- TENM3 (teneurin transmembrane protein 3)
- TENM4 (teneurin transmembrane protein 4)
- TLN2 (talin 2)
- TMEM108 (transmembrane protein 108)
- WASF2 (WASP family member 2)
- WASF3 (WASP family member 3)
- WASL (WASP like actin nucleation promoting factor)
- XKR8 (XK related 8)
- ZDHHC12 (zinc finger DHHC-type palmitoyltransferase 12)
- ZDHHC2 (zinc finger DHHC-type palmitoyltransferase 2)
- ZNF365 (zinc finger protein 365)

Identifier: GO:0050808
Synonyms: synapse organisation
Parent terms: is a cell junction organization
Child terms with annotated genes: synapse assembly (57); neuromuscular junction development (13); establishment of synaptic specificity at neuromuscular junction (1); synapse maturation (7); neurotransmitter-gated ion channel clustering (3); presynaptic membrane organization (4); synapse pruning (6); presynapse organization (9); postsynapse organization (51); maintenance of synapse structure (20); synaptic membrane adhesion (24); modification of synaptic structure (9); multiple spine synapse organization (1); presynaptic active zone organization (5)
